# 3,4-METHYLENEDIOXYMETHAMPHETAMINE

Organism: Homo sapiens
Source: Harmonizome dataset DGIdb Drug Targets 2026
Set type: drug
Association: protein-drug associations by data aggregation and curation
Measurement: association by data aggregation

A member of the class of benzodioxoles that is 1,3-benzodioxole substituted by a 2-(methylamino)propyl group at position 5. (Chemical Entities of Biological Interest Ontology, CHEBI_1391)

Genes (11):
- CYP2B6 (cytochrome P450 family 2 subfamily B member 6)
- SLC18A2 (solute carrier family 18 member A2)
- SLC6A3 (solute carrier family 6 member 3)
- SLC6A4 (solute carrier family 6 member 4)
- SLC6A2 (solute carrier family 6 member 2)
- OPRM1 (opioid receptor mu 1)
- HTR2B (5-hydroxytryptamine receptor 2B)
- HTR2C (5-hydroxytryptamine receptor 2C)
- HTR2A (5-hydroxytryptamine receptor 2A)
- CYP2C19 (cytochrome P450 family 2 subfamily C member 19)
- CYP2D6 (cytochrome P450 family 2 subfamily D member 6 (gene/pseudogene))

Link: https://dgidb.org/results?searchType=drug&searchTerms=3,4-METHYLENEDIOXYMETHAMPHETAMINE
